Organism: Mus musculus
Source: miEAA, NPInter mature

microRNAs (2):
- mmu-miR-1199-5p
- mmu-miR-323-3p

microRNA set: Tram1
